GO term: glyceraldehyde-3-phosphate dehydrogenase (NAD+) (phosphorylating) activity
Species: Canis lupus familiaris
Database: Gene Ontology annotations
Description: Catalysis of the reaction: D-glyceraldehyde 3-phosphate + phosphate + NAD+ = 3-phospho-D-glyceroyl phosphate + NADH + H+.
Identifier: GO:0004365
Parent terms: is a glyceraldehyde-3-phosphate dehydrogenase (phosphorylating, [NAD(P)+] ) activity
Aspect: molecular function
Evidence codes: IBA biological aspect of ancestor; IEA electronic annotation; ISS sequence or structural similarity

Genes annotated directly (2):
- A0A8I3RTT0: enables, IBA; IEA
- GAPDH (glyceraldehyde-3-phosphate dehydrogenase): enables, IEA; ISS; IBA

Genes annotated directly: enables, IEA; IBA (29):
LOC102154094, LOC477441, LOC102151775, A0A8I3MN01, A0A8I3MEA4, A0A8I3P8C1, LOC106558049, A0A8I3P2H8, A0A8I3S0H7, A0A8I3PS87, A0A8I3QPR4, GAPDHS, LOC100688969, LOC119877479, A0A8I3NBV4, A0A8I3P3Q2, A0A8I3NQC7, A0A8I3PZE8, LOC106558132, A0A8I3N362, A0A8I3QBL2, A0A8I3NSX3, A0A8I3P6L0, A0A8I3P4M1, LOC106560188,
LOC100683724, LOC481849, A0A8I3N5H2, A0A8I3S9R2

Genes annotated directly: enables, IEA (4):
- A0A8I3N486
- A0A8I3N6A4
- A0A8I3P771
- A0A8I3P8S6
